Relations of Homo sapiens SNHG6 in curated interaction databases, through Pathway Commons

SNHG6 interacts with TNIP2 (BioGRID) [PMID 27609421].